Organism: Homo sapiens
Source: Enrichr library Rare Diseases AutoRIF ARCHS4 Predictions
Set type: genes associated with a disease
Resource: https://amp.pharm.mssm.edu/geneshot/

Genes (200):
ABCC1, ACIN1, ACTR2, ADAR, AKT1, ANAPC2, ANKRD52, AP1B1, APH1A, ARAP1, ARFGEF2, ARHGEF11, ARHGEF18, ARHGEF2, ATXN1L, ATXN2L, ATXN7L3, AXIN1, BAG6, BAZ2A, BLTP2, BRD2, CABIN1, CALR, CAPN1,
CARM1, CCAR2, CCDC71, CHD3, CHD4, CHMP4B, CHPF2, CIC, CLASRP, CLUH, CMTR1, CNOT1, CNOT3, CPSF7, CSNK1G2, CTDSP2, DCAF15, DDX17, DHX37, DHX38, DIAPH1, DIDO1, DLST, DNM2, DOT1L,
EEF2, EHBP1L1, EIF3B, EIF4G1, ELF4, EML3, ERF, ESYT2, FAM120A, FBRS, FBXL19, FLII, FOSL2, FURIN, GAK, GANAB, GATAD2A, GCN1, GLYR1, GNB2, GRK2, GTF3C1, HCFC1, HDGF, HDLBP,
HIRA, HNRNPL, HNRNPU, HNRNPUL1, HTT, HUWE1, IGF2R, ILF3, INCENP, INPPL1, INTS1, ISY1-RAB43, KDM2A, KDM3B, KDM5C, KHNYN, KHSRP, KLF13, KLF16, KMT2B, LAMP1, LASP1, LDB1, LMNB1, LRRC59,
MAN2B1, MAPKAPK2, MCM3AP, MGAT1, MINK1, MOGS, MTA2, MYH9, MYO9B, NACC1, NCOR2, NDOR1, NOP9, NSD1, NUCB1, NUMA1, NUP153, NUP210, OGFR, PACSIN2, PBX2, PCNX3, PHRF1, PICALM, PIEZO1,
PLEKHM2, PNPLA6, POLR2A, POM121, PPP6R1, PRKCSH, PRPF8, PRR12, PRRC2A, PTBP1, RAB35, RAD23B, RAPGEF1, RAVER1, REXO1, RNF169, RPTOR, SART1, SBF1, SBNO2, SCAF1, SDF4, SEC16A, SEC61A1, SENP3,
SEPTIN9, SF1, SMARCD2, SMCR8, SMG5, SNRNP200, SP1, SRCAP, SREBF2, SRRM2, STAT6, STK24, STRN, STRN4, SUPT6H, SYMPK, SZRD1, TAF15, TAOK2, TATDN2, TBC1D2B, TBC1D9B, TCF20, TEP1, TGOLN2,
TLN1, TMEM259, TMEM63B, TNIP1, TRAF7, TRAPPC10, TRIM25, TRIM28, TRIP12, TRRAP, U2AF2, UBP1, UBR4, UBTF, UPF1, USP19, WDR1, WDR81, WNK1, XAB2, ZC3H7B, ZDHHC5, ZFP91, ZNF592, ZNF865

Gene list: Thymic epithelial tumor
